Organism: Saccharomyces cerevisiae S288C
Source: Gene Ontology annotations
Aspect: molecular function
Evidence codes: IBA biological aspect of ancestor; IDA direct assay; IPI physical interaction

Genes annotated directly (2):
- DCN1 (NEDD8 ligase DCN1): enables, IDA (has input UBC12) PMID:18206966
- IPA1 (putative polyadenylation protein): enables, IPI with UBC8 (has input UBC8) PMID:29519818; IPI with UBC5 (has input UBC5) PMID:29519818; IPI with UBC13 (has input UBC13) PMID:29519818; IPI with UBC1 (has input UBC1) PMID:29519818; 4 more

Genes annotated directly: enables, IBA (4):
CUE5 DON1 HEL1 ITT1

GO term: ubiquitin conjugating enzyme binding
Binding to a ubiquitin conjugating enzyme, any of the E2 proteins.
Identifier: GO:0031624
Parent terms: is a ubiquitin-like protein conjugating enzyme binding
